# Choroid Plexus Carcinoma

Organism: Homo sapiens
Source: Harmonizome dataset DisGeNET Gene-Disease Associations
Set type: disease
Association: gene-disease associations curated from genetic association studies
Measurement: genetic association by data aggregation from genome-wide association and other genetic association studies

A choroid plexus cancer that has_material_basis_in epithelial cells of the choroid plexus. (Human Disease Ontology, DOID_5648)

Genes (32):
ADM, CAV1, CCN2, CEACAM5, CXCL6, CXCR1, CXCR2, FLII, HDAC6, IGH, MAP1LC3A, MGMT, MIB1, MIP, MSH6, MYC, NKX2-5, PER2, PLSCR4, RAD54L, SMAD2, SMAD3, SMAD7, SMARCB1, SOX2,
STC1, TBX5, TGFBR2, TP53, VEGFA, VIM, YY1

Link: https://www.disgenet.org/browser/0/1/0/C0431109
